Gene list: regulation of extracellular matrix disassembly
Species: Homo sapiens
Database: Harmonizome dataset GO Biological Process Annotations 2023
Description: Any process that modulates the rate, frequency or extent of extracellular matrix disassembly. Extracellular matrix disassembly is a process that results in the breakdown of the extracellular matrix. (Gene Ontology, GO_0010715)
Link: http://amigo.geneontology.org/amigo/term/GO_0010715
Set type: biological process
Association: gene-biological process associations from curated gene annotations
Measurement: association by literature curation

Genes (15):
- FSCN1 (fascin actin-bundling protein 1)
- FGFR4 (fibroblast growth factor receptor 4)
- PDPN (podoplanin)
- CARMIL2 (capping protein regulator and myosin 1 linker 2)
- DDR2 (discoidin domain receptor tyrosine kinase 2)
- DDR1 (discoidin domain receptor tyrosine kinase 1)
- IL6 (interleukin 6)
- TGFB1 (transforming growth factor beta 1)
- DPP4 (dipeptidyl peptidase 4)
- CLASP1 (cytoplasmic linker associated protein 1)
- CST3 (cystatin C)
- MELTF (melanotransferrin)
- CEL (carboxyl ester lipase)
- LRP1 (LDL receptor related protein 1)
- CLASP2 (cytoplasmic linker associated protein 2)
